Organism: Homo sapiens
Source: Harmonizome dataset COSMIC Cell Line Gene CNV Profiles
Set type: cell line
Association: gene-cell line associations by copy number variation of gene across cell lines
Measurement: copy number variation by microarray

High copy number (127):
LOC729739, LOC283731, LOXL1, IQCH, PIAS1, PTPN9, MIR629, ARID3B, CCDC33, PAQR5, SEMA7A, TBC1D21, MIR4513, CALML4, CSPG4, LINC00593, CLK3, TLE3, GLCE, ISLR2, DNM1P34, PRMT2IP, KIF23, MIR631, INSYN1,
STOML1, MPI, CPLX3, IMP3, MAP2K5, EWSAT1, LOC145837, CLN6, PML, RPLP1, SKOR1, FEM1B, IQCH-AS1, C15orf61, FAM219B, UBL7-DT, ISLR, RPP25, SCAMP2, SCAMP5, SNX33, CSK, COMMD4, ITGA11, NEIL1,
AAGAB, MIR4311, PPCDC, COX5A, LMAN1L, EDC3, MAN2C1, STRA6, SNUPN, LCTL, CYP1A1, CYP1A2, ULK3, UBL7, DENND4A, SMAD6, SMAD3, RAB11A, LOXL1-AS1, SIN3A, GOLGA6A, CYP11A1, GOLGA6D, GOLGA6C, DIS3L,
UACA, SCARNA14, THAP10, MEGF11, CD276, CT62, ZWILCH, LRRC49, ADPGK, RPL4, SNORD18B, MAP2K1, SNORD18C, LARP6, SNAPC5, SNORD18A, TIPIN, SNORD16, RORA, NEO1, ARIH1, HIGD2B, HCN4, GOLGA6B, BBS4,
TMEM202, MIR630, GRAMD2A, PKM, PARP6, ADPGK-AS1, CELF6, HEXA-AS1, NR2E3, HEXA, ANP32A, CORO2B, ANP32A-IT1, SPESP1, NOX5, MIR548H4, MIR4312, THSD4, NPTN, MYO9A, SENP8, IGHG1, IGHE, IGHD, ADAM6,
FAM30A, LINC00226

Low copy number (7):
GBA1LP, MIR3978, OR2T34, SPATA31A6, OR2T11, OR2T10, CNTNAP3B

Gene set: OCUM-1
cell line derived from stomach (Cancer Cell Line Encyclopedia)
